GO term: positive regulation of protein processing
Species: Mus musculus
Database: Gene Ontology annotations
Description: Any process that increases the rate, frequency or extent of protein maturation by peptide bond cleavage.
Identifier: GO:0010954
Synonyms: positive regulation of protein maturation by peptide bond cleavage
Parent terms: is a positive regulation of proteolysis; is a regulation of protein processing; is a positive regulation of protein maturation
Regulates: positively regulates protein processing
Child terms with annotated genes: Factor XII activation (2); positive regulation of plasminogen activation (8); positive regulation of protein processing in phagocytic vesicle (2)
Aspect: biological process
Evidence codes: IDA direct assay; IEA electronic annotation; IGI genetic interaction; IMP mutant phenotype; ISO sequence orthology

Genes annotated directly (15):
- Angptl8 (angiopoietin-like 8): acts upstream of or within, ISO
- Astl (astacin like metalloendopeptidase): involved in, IDA PMID:22472438
- Cntn2 (contactin 2): acts upstream of or within, IDA (positively regulates protein processing) PMID:18278038
- Ctnnd1 (catenin delta 1): acts upstream of or within, IGI with Src (has input Glis2) PMID:17344476; IMP (has input Glis2) PMID:17344476
- Fuz (fuzzy planar cell polarity protein): acts upstream of or within, IMP (occurs in forelimb bud; has input PR:000037267; has output PR:000037268) PMID:19877275
- Gsk3b (glycogen synthase kinase 3 beta): involved in, IDA PMID:19622347
- Mbl2 (mannose-binding lectin (protein C) 2): involved in, ISO; IEA
- Mmp14 (matrix metallopeptidase 14 (membrane-inserted)): involved in, ISO; IEA
- Rhbdd1 (rhomboid domain containing 1): involved in, IDA PMID:22795130
- Spon1 (spondin 1, (f-spondin) extracellular matrix protein): acts upstream of or within, IDA (positively regulates protein processing) PMID:16227578
- Src (src proto-oncogene, non-receptor tyrosine kinase): acts upstream of or within, IGI with Ctnnd1 (has input Glis2) PMID:17344476
- Sufu (SUFU negative regulator of hedgehog signaling): involved in, IDA PMID:19622347
- Timm17a (translocase of inner mitochondrial membrane 17a): involved in, ISO
- Tnp1 (transition protein 1): involved in, IMP PMID:28366643
- Tnp2 (transition protein 2): involved in, IMP PMID:28366643

Genes annotated directly: involved in, IEA; ISO (4):
- Bag2 (BCL2-associated athanogene 2)
- Ccbe1 (collagen and calcium binding EGF domains 1)
- Nkd2 (naked cuticle 2)
- Nlrc4 (NLR family, CARD domain containing 4)

Further genes annotated to more specific terms (11):
- Anxa2 (annexin A2)
- Clec3b (C-type lectin domain family 3, member b)
- Eno1 (enolase 1, alpha non-neuron)
- F12 (coagulation factor XII (Hageman factor))
- Gsn (gelsolin)
- Hpn (hepsin)
- Hpse (heparanase)
- Meltf (melanotransferrin)
- Myh9 (myosin, heavy polypeptide 9, non-muscle)
- Plgrkt (plasminogen receptor, C-terminal lysine transmembrane protein)
- S100a10 (S100 calcium binding protein A10 (calpactin))
